Phenotype: small malleus processus brevis
Species: Mus musculus
Database: Mouse Genome Informatics, Mammalian Phenotype annotations of single-gene genotypes
Description: reduced size of the projection extending from the base of the manubrium of the malleus which contacts the upper part of the tympanic membrane
Identifier: MP:0008378
Synonyms: decreased malleus processus brevis size; reduced malleus processus brevis size; small malleal processus brevis
Parent terms: is a abnormal malleus processus brevis morphology

Genes whose perturbation gives this phenotype (3):
- Dlx5 (distal-less homeobox 5): Dlx5<tm1Jlr>/Dlx5<tm1Jlr> PMID:10433912
- Gsc (goosecoid homeobox): Gsc<tm1Bhr>/Gsc<tm1Bhr> PMID:7555726
- Hoxa2 (homeobox A2): Hoxa2<tm1(tetO)Mllo>/Hoxa2<tm1(tetO)Mllo> PMID:11578867
